Organism: Drosophila melanogaster
Source: FlyBase phenotype annotations (phenotypic class, or the anatomical structure affected)
Further genes annotated only to more specific terms: 479

Genes whose perturbation gives this phenotype (20):
- oc (ocelliless): oc<otd-EH768> (embryonic stage) PMID:1979296; oc<otd-NP162> (embryonic stage) PMID:1979296; oc<otd-XC86> (embryonic stage) PMID:1979296; 4 more
- Ubqn (Ubiquilin): Ubqn<1> (prepupal stage P4) PMID:30804504
- inc (insomniac): inc<f00285> PMID:38498719
- Pink1 (PTEN-induced putative kinase 1): Pink1<B9> (adult stage) PMID:28011627
- eggroll (eggroll): eggroll<1> PMID:9382801
- Npc1a (Niemann-Pick type C-1a): Npc1a<1> (adult stage) PMID:18579730
- mbd (mushroom body deranged): mbd<1> PMID:6799834
- stg (string): stg<unspecified> (embryonic stage)
- milt (milton): milt<92> PMID:16717129
- tefu (telomere fusion): tefu<atm-8> PMID:22355133
- FoxP (Forkhead box P): FoxP<5-SZ-3955> PMID:24964149
- Manf (Mesencephalic astrocyte-derived neurotrophic factor): Manf<Δ96> (embryonic stage 17, maternal effect) PMID:19164766
- fra (frazzled): fra<3> (somatic clone) PMID:19771147
- sws (swiss cheese): sws<1> PMID:15772346; sws<1> (adult stage) PMID:18945896
- ey (eyeless): ey<unspecified> PMID:10681433
- futsch (futsch): futsch<olk1> PMID:15772149
- DAAM (Dishevelled Associated Activator of Morphogenesis): DAAM<Ex68> PMID:19052223
- robo1 (roundabout 1): robo1<1> (somatic clone) PMID:19771147
- comt (comatose): comt<4> (adult stage, heat sensitive) PMID:25519897; comt<6> (adult stage, heat sensitive) PMID:25519897
- mud (mushroom body defect): mud<1> PMID:6799834

Phenotype: neuropil
Multi-cell component structure of the central nervous system consisting largely of neuron projections (tracts and synaptic neuropil domains) and associated glial cells. This corresponds to the part of the CNS that is enclosed by the cortex.
Identifier: FBbt:00005139
Parent terms: is a multi-cell-component structure; part of central nervous system
Child terms with annotated genes: tract neuropil (188); synaptic neuropil (374)
